Organism: Homo sapiens
Source: ChEA3, GTEx co-expression library
Content: the 300 genes whose expression follows the factor's most closely across GTEx samples

Co-expressed genes (300):
WDR27, CEP95, RBM5, DMTF1, ZNF345, NUMA1, ZNF662, METTL3, ZNF599, POLI, AHSA2P, GFOD3P, CCNL2, PAN2, GABPB2, ZNF135, NPHP3, ZNF875, PLA2G6, SRSF5, DIDO1, USP40, MSANTD2, ZBED5, ZDHHC1,
RBM6, SRRM1, NFRKB, WDR33, THOC1, GSTM2, INTS11, ZNF518A, ZNF300, OBSL1, KAT2A, PRPF3, CDK13, RBM39, PAXBP1, TTLL3, MTA1, ZNF559, ZNF514, N4BP2L2, LUC7L2, CDAN1, POGZ, ACIN1, PARP6,
ZNF471, ZNF83, EP400, GIGYF1, NFATC4, SRSF11, CREBZF, LENG8, UNK, TAF1C, PNN, SZT2, IFT140, SETD4, ZNF606, KANSL3, LUC7L, ZFP62, PNISR, ANAPC2, ALG13, KIAA1328, ZNF558, MBTD1, DPH7,
KLF3-AS1, PNPLA7, SENP6, WBP1, HNRNPH1, RYK, HEMK1, TIA1, SUN1, TTC14, EOLA2-DT, PRPF40B, ZNF251, CCDC14, TMEM147-AS1, CENPT, DDX17, MTR, UBN2, ING5, INTS3, CRAMP1, SREK1, TMEM198B, MLLT10,
SRRM2, HNRNPH3, PCID2, WDR59, SYNE2, PCGF3, SF1, CLK1, ZNF638, PTPN21, PI4KB, CARF, NKTR, GATAD1, C2orf92, ASXL1, ZC3H11A, SIN3B, DVL2, CEP162, PPP6R3, MAP2K1, WDR90, CREBBP, POLR1HASP,
PHF1, ZNF76, GOLGA8A, CHD6, ARGLU1, TARDBP, SH2B1, CCDC146, TSC1, KHDC4, EBF4, RBM19, WDR6, STK36, MOV10, METTL17, CTTN, MDC1, TTC17, CCDC66, SPG7, TSC2, FAM193B, BRD2, U2SURP,
HAUS5, PABPN1, ZNF502, SRSF6, ZNF140, CEP290, METTL25B, CCDC191, SETDB2, SF3B1, PSMA3-AS1, KMT5B, CLK2, DDX56, SNRNP70, ZNF767P, COL16A1, LDB1, ZNF266, IL11RA, SECISBP2, MAN2C1, ZNF274, ARMCX4, C19orf44,
SMARCC2, CYTH2, EFHC1, RPL5, HP1BP3, MKS1, IFT172, NSUN5P1, WDR19, ZRANB2, ZNF160, VPS28, PRP4K, LINC00174, ZNF496, MTERF2, CPSF7, ZNF783, CLASRP, THBS3, CEP44, RPS27, ZNF676, INPP5E, IFT81,
CBFA2T2, ZNF311, GRB2, ZNF418, RPL13, ZBTB26, BID, FNBP4, PLCG1, XAB2, ZNF736, DIS3L2, GOLGB1, COMMD9, YJU2B, D2HGDH, RBBP6, ZNF177, TTC28, RPL3, ZNF384, NEK9, ZMYM2, ANAPC4, SH3BP5-AS1,
PHF3, TRA2A, OFD1, DPY19L2, ZNF226, SELENOT, ZNF354B, PLA2R1, WDR73, RCOR3, TMEM50B, PIGX, NXF1, POLDIP3, CPSF6, LRIG2, GTF2IRD2B, AMT, APBB3, ZNF512, STX16, C20orf96, RBM25, CDK5RAP3, RHOT2,
ZNF19, NINL, SALL4, LRRC75B, SRCAP, CINP, SORBS3, DDX39B, PAN3, PRPF39, POLG2, TULP3, HNRNPA3, OGT, POFUT2, DVL3, FBF1, SFSWAP, HNRNPH2, DCST2, ADNP, LRIG3, ZNF793, GOLGA8B, RNPC3,
ECHDC2, MBD1, ACTR2, FAM76B, MAMDC2-AS1, SRRT, INO80E, AKT2, MDM4, RAD51-AS1, ZNF133, USP21, ZMAT2, ILF3, MYO15B, CDC16, NOP53, BRAT1, KIZ, COPS7B, SFPQ, SETD1A, PPWD1, IGF1R, ZSCAN9

Transcription factor: ZNF577 (zinc finger protein 577)
